larval ventral multidendritic neuron vdaB
Drosophila melanogaster, FlyBase phenotype annotations (phenotypic class, or the anatomical structure affected)

Larval class IV multidendritic neuron with its soma in the ventral vdaA-D cluster, usually posterior to vdaA and anterior to vdaC and vdaD (Grueber et al., 2003; Orgogozo and Grueber, 2005; Veling et al., 2019). Its dendrites cover a ventral region of the body wall of its segment and do not overlap with the dendrites of the anterior ventral (vdaa) neuron (Grueber et al., 2002). Its axon fasciculates with the segmental nerve (Campos-Ortega and Hartenstein, 1997). Its axon terminals are found in a ventral region of the nociceptive neuropil (Li et al., 2019).

Identifier: FBbt:00002056
Synonyms: larval C4da V neuron; larval class IV dendritic arborization ventral neuron; vmd1a
Parent terms: is a larval segmental nerve sensory neuron; is a larval ventral cluster group multidendritic neuron; is a larval multidendritic class IV neuron

Genes whose perturbation gives this phenotype (5):
- hh (hedgehog): hh<ts2> (heat sensitive) PMID:22114271
- insc (inscuteable): insc<22> (increased number) PMID:11171389
- rictor (rapamycin-insensitive companion of Tor): rictor<Δ2> PMID:19875983
- Sin1 (SAPK-interacting protein 1): Sin1<e03756> PMID:19875983
- Trim9 (Tripartite motif containing 9): Trim9<unspecified> (somatic clone) PMID:24746793
